Organism: Homo sapiens
Source: MSigDB 2026.2.Hs, GO biological process

Members (35):
PDGFRA CEP55 MEGF8 EIF4A3 COLEC10 TFAP2A GNA11 NIPBL MTHFD1L TIFAB TGFB1 FOXE1 NOG CTNNB1 DCANP1 TGFB2 RAB23 MTHFD1 SIX1 TGFBR1 RIC1 NEUROG1 TWIST1 SH3PXD2B LHX1
IRX5 MSX2 CHRD ZIC3 HOXA1 TGFBR2 FGFR2 TBX1 EDNRA FREM1

Gene list: GOBP_CRANIAL_SKELETAL_SYSTEM_DEVELOPMENT
cranial skeletal system development
Exact source: GO:1904888
